# autistic disorder (part 1 of 2)

Organism: Mus musculus
Source: Rat Genome Database disease ontology annotations
Evidence codes: IAGP association of genotype and phenotype; IEP expression pattern; IMP mutant phenotype; ISO sequence orthology

An autism spectrum disorder that is characterized by symptoms across all three symptom domains (communication, social, restricted repetitive interests and behaviors), delayed language development, and symptom onset prior to age 3 years.

Genes annotated directly (850):
- Abat: ISO from CTD PMID:15830322
- Abcc6: ISO from ClinVar PMID:11439001; ISO from ClinVar PMID:11536079
- Acad8: ISO from ClinVar PMID:16857760
- Acadm: ISO from ClinVar PMID:11346377
- Acadsb: ISO from ClinVar; ISO from CTD PMID:17883863
- Ace: ISO from CTD PMID:27082637
- Acsl4: ISO from ClinVar PMID:10854107
- Actg1: ISO from ClinVar PMID:25741868
- Actl6a: ISO from ClinVar PMID:19215055; ISO from ClinVar PMID:25741868
- Actl6b: ISO from ClinVar PMID:25741868
- Acvrl1: ISO from ClinVar PMID:10767348
- Ada: ISO from CTD PMID:11354825
- Adar: ISO from ClinVar PMID:28492532
- Adgrb1: ISO from ClinVar PMID:25741868
- Adm: ISO from CTD PMID:12579522
- Adnp: ISO from CTD PMID:24531329; ISO from ClinVar PMID:24531329
- Adrb2: ISO from CTD PMID:17199132
- Adsl: ISO from CTD PMID:15471876
- Aff2: ISO from ClinVar PMID:25741868
- Afg2a: ISO from ClinVar PMID:25741868
- Agap1 (ArfGAP with GTPase domain, ankyrin repeat and PH domain 1): ISO from CTD PMID:15892143; ISO from ClinVar PMID:21681106
- Ahcy: ISO from ClinVar PMID:25741868
- Ahdc1: ISO from ClinVar PMID:25741868
- Ahi1: ISO from CTD PMID:18782849; ISO from ClinVar PMID:28492532
- Aldh18a1: ISO from ClinVar PMID:28492532
- Aldh5a1: ISO from ClinVar PMID:11243727
- Alg1: ISO from ClinVar PMID:25741868
- Alg2: ISO from ClinVar PMID:25741868
- Alkbh8 (alkB homolog 8, tRNA methyltransferase): ISO from ClinVar PMID:25741868
- Alpl: ISO from ClinVar PMID:10679946
- Ampd1: ISO from ClinVar PMID:25155876
- Ank2: IAGP from MouseDO; ISO from ClinVar PMID:25741868
- Ank3: ISO from ClinVar PMID:25741868
- Ankrd11: ISO from ClinVar PMID:17576681
- Ankrd17: ISO from ClinVar PMID:25741868
- Ap1g1: ISO from ClinVar PMID:25741868
- Ap1s2: ISO from ClinVar PMID:17186471
- Ap2m1: ISO from ClinVar PMID:25741868
- Ap2s1: ISO from ClinVar PMID:25741868
- Apc: ISO from CTD PMID:17221838
- Apln: ISO from ClinVar PMID:21681106
- Apool (apolipoprotein O-like): ISO from ClinVar PMID:21681106
- Aqp4 (aquaporin 4): ISO from CTD PMID:18435417
- Ar: ISO from CTD PMID:19167832
- Arcn1: ISO from ClinVar PMID:25741868
- Arf3: ISO from ClinVar PMID:25741868
- Arhgap31: ISO from ClinVar PMID:25741868
- Arhgef6: ISO from ClinVar PMID:21681106; ISO from ClinVar PMID:25741868
- Arhgef9 (CDC42 guanine nucleotide exchange factor 9): ISO from ClinVar PMID:21681106; ISO from ClinVar PMID:25741868
- Arid1a: ISO from ClinVar PMID:25741868
- Arid1b: ISO from ClinVar PMID:10361086
- Ash1l: ISO from ClinVar PMID:25363760
- Asic2: ISO from CTD PMID:17376794
- Asl: ISO from ClinVar PMID:11747432
- Asmt: ISO from CTD PMID:17505466
- Astn2: ISO from CTD PMID:19404257; ISO from ClinVar PMID:21681106
- Asxl1: ISO from ClinVar PMID:16412590
- Asxl2: ISO from ClinVar PMID:27693232
- Asxl3: ISO from ClinVar PMID:25741868
- Atad3a: ISO from ClinVar PMID:25741868
- Atn1: ISO from ClinVar PMID:25741868
- Atp10a (ATPase, class V, type 10A): ISO from CTD PMID:12851639
- Atp13a2: ISO from ClinVar PMID:25741868
- Atp1a2: ISO from ClinVar PMID:25741868
- Atp1a3: ISO from ClinVar PMID:14499619
- Atp2b2: ISO from ClinVar PMID:25741868
- Atp7a: ISO from ClinVar PMID:25741868
- Atp8a2: ISO from ClinVar PMID:16199547
- Atp9a: ISO from ClinVar PMID:25741868
- Atrn: ISO from ClinVar PMID:25741868
- Atrx: ISO from ClinVar PMID:10632111
- Atxn1 (ataxin 1): ISO from ClinVar PMID:21681106
- Auts2: ISO from ClinVar PMID:21680558
- Avp: ISO from CTD PMID:8570775
- Avpr1a: ISO from CTD PMID:16520824
- B9d1: ISO from ClinVar PMID:17576681
- Bap1: ISO from ClinVar PMID:25741868
- Bcl11b: ISO from ClinVar PMID:18199763
- Bcl2: ISO from CTD PMID:11814262
- Bcorl1 (BCL6 co-repressor-like 1): ISO from ClinVar PMID:25741868
- Bdnf: ISO from CTD PMID:17349978
- Bmpr1b: ISO from ClinVar PMID:28492532
- Bptf (bromodomain PHD finger transcription factor): ISO from ClinVar PMID:28942966
- Braf: ISO from ClinVar PMID:16439621
- Brat1: ISO from ClinVar PMID:22279524
- Brpf3: ISO from ClinVar PMID:25741868
- Brsk2: ISO from ClinVar PMID:25741868
- Brwd1: ISO from ClinVar PMID:22495309
- Brwd3: ISO from ClinVar PMID:25741868
- Btd: ISO from CTD PMID:13680408
- C4b (complement C4B): ISO from CTD PMID:15694999; ISO PMID:20452682
- Cacna1a: ISO from ClinVar PMID:10371528
- Cacna1c: ISO from CTD PMID:15454078; ISO from ClinVar PMID:23861362
- Cacna1d: ISO from ClinVar PMID:25741868
- Cacna1e: ISO from ClinVar PMID:22495309
- Cacna1h: ISO from CTD PMID:16754686; ISO from ClinVar PMID:25741868
- Cacna1s: ISO from ClinVar PMID:25741868
- Cadm1: ISO from CTD PMID:18957284
- Cadps2: ISO from CTD PMID:17380209
- Calca (calcitonin/calcitonin-related polypeptide, alpha): ISO from CTD PMID:11357950
- Camk2a: ISO from ClinVar PMID:25741868
- Camk2b: ISO from ClinVar PMID:25741868
- Camk2d: ISO from ClinVar PMID:25741868
- Caprin1: ISO from ClinVar PMID:25741868
- Cars2 (cysteinyl-tRNA synthetase 2, mitochondrial): ISO from ClinVar PMID:28492532
- Cat: ISO from CTD PMID:15205966
- Cbl: ISO from ClinVar PMID:20619386
- Cbs: ISO from ClinVar PMID:25741868
- Ccdc88c: ISO from ClinVar PMID:18414213
- Ccl2: ISO PMID:21095018
- Ccnb3 (cyclin B3): ISO from ClinVar PMID:21681106
- Cdc42bpb: ISO from ClinVar PMID:25741868
- Cdh10: ISO from CTD PMID:19404256
- Cdh23: ISO from ClinVar PMID:18429043
- Cdh9 (cadherin 9): ISO from CTD PMID:19404256
- Cdk13: ISO from ClinVar PMID:25741868
- Cdk5rap2: ISO from ClinVar PMID:27391121
- Cdkl5: ISO from ClinVar PMID:15492925; ISO from ClinVar PMID:20479760
- Cecr2: ISO from ClinVar PMID:25741868
- Cep152: ISO from ClinVar PMID:18414213
- Cep290: ISO from ClinVar PMID:25741868
- Cftr: ISO from ClinVar PMID:12007216
- Champ1: ISO from ClinVar PMID:23020937
- Chat: ISO from ClinVar PMID:28492532
- Chd1: ISO from ClinVar PMID:25741868
- Chd2: ISO from ClinVar PMID:23708187
- Chd3 (chromodomain helicase DNA binding protein 3): ISO from ClinVar PMID:22495309
- Chd4: ISO from CTD PMID:30559488
- Chd5: ISO from ClinVar PMID:25741868
- Chd7: ISO from ClinVar PMID:25741868
- Chd8: ISO from ClinVar PMID:22495309; ISO from CTD PMID:25961944
- Chrna4: ISO from CTD PMID:15046869
- Chrna7: ISO from CTD PMID:15046869
- Chrnb2: ISO from CTD PMID:15046869; ISO from ClinVar PMID:28492532
- Chuk: ISO from CTD PMID:20957522
- Cic: ISO from ClinVar PMID:25741868
- Clcn1: ISO from ClinVar PMID:10737121; ISO from ClinVar PMID:17932099
- Clcn3: ISO from ClinVar PMID:25741868
- Clcn4: ISO from ClinVar PMID:25741868
- Cln3: ISO from ClinVar PMID:28492532
- Cltc: ISO from ClinVar PMID:25741868
- Cnot1: ISO from ClinVar PMID:25741868
- Cnot3: ISO from ClinVar PMID:25741868
- Cntn3: ISO from CTD PMID:18621663
- Cntn4: ISO from CTD PMID:18349135
- Cntn6: ISO from ClinVar PMID:21681106
- Cntnap2: ISO from ClinVar PMID:16199547; ISO from CTD PMID:18179894 | susceptibility, ISO from OMIM; ISO PMID:18179894
- Coasy (Coenzyme A synthase): ISO from ClinVar PMID:25741868
- Cog4 (component of oligomeric golgi complex 4): ISO from ClinVar PMID:19494034
- Col11a1: ISO from ClinVar PMID:25741868
- Col12a1: ISO from ClinVar PMID:28492532
- Col18a1 (collagen, type XVIII, alpha 1): ISO from ClinVar PMID:28492532
- Col1a1: ISO from ClinVar PMID:16786509
- Col1a2: ISO from ClinVar PMID:11288717
- Col2a1: ISO from ClinVar PMID:17078022
- Col4a1: ISO from ClinVar PMID:28492532
- Col4a2: ISO from ClinVar PMID:25741868
- Col7a1: ISO from ClinVar PMID:10504458
- Comt: ISO from CTD PMID:16917939
- Cop1: ISO from CTD PMID:19404257
- Coro1a (coronin, actin binding protein 1A): ISO from ClinVar PMID:28492532
- Cox20: ISO from ClinVar PMID:25741868
- Cp: ISO from CTD PMID:15363659
- Cpap: ISO from ClinVar PMID:15793586
- Cplane1: ISO from ClinVar PMID:24178751
- Cpt1a: ISO from ClinVar PMID:25741868
- Cpt2: ISO from ClinVar PMID:12673791
- Crebbp: ISO from ClinVar PMID:25741868
- Crlf2 (cytokine receptor-like factor 2): ISO from ClinVar PMID:21681106
- Csde1: ISO from ClinVar; ISO from ClinVar PMID:25741868
- Csgalnact1: ISO from ClinVar PMID:28492532
- Csmd1: ISO from ClinVar PMID:21681106
- Csmd3: ISO from CTD PMID:18270536
- Csnk2a1: ISO from ClinVar PMID:11574463
- Cspg4: IEP PMID:21575186
- Ctnnb1: ISO from ClinVar PMID:25741868
- Cul4b: ISO from ClinVar PMID:10978355
- Cul7: ISO from CTD PMID:25961944
- Cwc27: ISO from ClinVar PMID:25741868
- Cyfip1: ISO from ClinVar PMID:21681106
- Cyfip2: ISO from ClinVar PMID:25741868
- Cyp19a1: ISO from CTD PMID:21359227
- Dab1: ISO from CTD PMID:15820235; ISO PMID:15820235
- Dao: ISO from CTD PMID:17629951
- Dars1 (aspartyl-tRNA synthetase 1): ISO from ClinVar PMID:28492532
- Ddx11: ISO from ClinVar PMID:25741868
- Ddx3x: ISO from ClinVar PMID:22722829
- Ddx46: ISO from ClinVar PMID:25741868
- Deaf1: ISO from ClinVar PMID:25741868
- Dennd2b: ISO from ClinVar PMID:25741868
- Depdc5: ISO from ClinVar PMID:23542697
- Dgcr2: ISO from ClinVar PMID:21681106
- Dhcr7: ISO from CTD PMID:14659996
- Dhfr (dihydrofolate reductase): ISO from CTD PMID:17597297
- Dhx30: ISO from ClinVar PMID:25741868
- Diaph1: ISO from ClinVar PMID:25741868
- Dipk2a: ISO from CTD PMID:18621663
- Disc1: ISO from CTD PMID:17579608; ISO PMID:21569632 | susceptibility, ISO PMID:18317464
- Dixdc1: ISO from CTD PMID:27752079
- Dlg3: ISO from ClinVar PMID:25741868
- Dlgap2: ISO from ClinVar; ISO from CTD PMID:20531469
- Dlx1: ISO from CTD PMID:18728693
- Dlx2: ISO from CTD PMID:18728693
- Dmd: ISO from ClinVar PMID:1047858
- Dnajb6: ISO from ClinVar PMID:28492532
- Dnmt3a: ISO from ClinVar PMID:23849776
- Dock1: ISO from ClinVar PMID:25741868
- Dock4: ISO from CTD PMID:19401682
- Dock7: ISO from ClinVar PMID:17576681
- Dock8: ISO from ClinVar PMID:28492532
- Dohh: ISO from ClinVar PMID:25741868
- Dpf2: ISO from ClinVar PMID:25741868
- Dpp4: ISO from ClinVar PMID:18414213
- Dpyd: ISO from ClinVar PMID:10071185; ISO from CTD PMID:21114665
- Dpysl3: ISO from ClinVar PMID:25741868
- Drd1 (dopamine receptor D1): ISO from CTD PMID:18205172
- Drd3: ISO from CTD PMID:19058789
- Dscam: ISO from ClinVar PMID:25418537
- Dstyk (dual serine/threonine and tyrosine protein kinase): ISO from ClinVar PMID:27657687
- Dync1h1: ISO from ClinVar PMID:22368300
- Dyrk1a: ISO from ClinVar PMID:17576681; ISO from ClinVar PMID:25741868
- Ebf3 (early B cell factor 3): ISO from ClinVar PMID:25741868
- Ednrb: ISO from ClinVar PMID:25741868
- Eef1a2: ISO from ClinVar PMID:17576681
- Efhc1: ISO from ClinVar PMID:25741868
- Efhc2: ISO from ClinVar PMID:17221867
- Egf: ISO from CTD PMID:17626784
- Egr2: ISO from CTD PMID:19000991
- Ehmt1 (euchromatic histone methyltransferase 1): ISO from ClinVar PMID:19264732
- Eif2b5: ISO from ClinVar PMID:12707859
- Eif4e: ISO from CTD; ISO from ClinVar | susceptibility, ISO from OMIM
- Eif4g1: ISO from CTD PMID:20957522
- Elf4: ISO from ClinVar PMID:21681106
- Eln: ISO from ClinVar PMID:28492532
- Emc1: ISO from ClinVar PMID:25741868
- En2: ISO from CTD PMID:15024396 | susceptibility, ISO PMID:15024396
- Ep300: ISO from ClinVar PMID:25741868
- Ephb4: ISO from ClinVar PMID:30578106
- Ext1: ISO from ClinVar PMID:10679937; ISO from CTD PMID:12032595
- Fam177a: ISO from ClinVar PMID:25741868
- Farp2: ISO from CTD PMID:19365831
- Fat1: ISO from ClinVar PMID:28492532
- Fbn1: ISO from ClinVar PMID:16571647
- Fbn2: ISO from ClinVar PMID:28492532
- Fbxo40: ISO from CTD PMID:19404257
- Ferry3: ISO from ClinVar PMID:25741868
- Fgfr3: ISO from ClinVar PMID:25741868
- Fhit: ISO from ClinVar PMID:21681106
- Flna: ISO from ClinVar PMID:25741868
- Fmr1: ISO from CTD PMID:14755444; ISO from ClinVar PMID:25741868
- Foxg1: ISO from ClinVar PMID:25741868
- Foxp1: ISO from ClinVar PMID:25741868; ISO from CTD PMID:35982159
- Foxp2 (forkhead box P2): ISO from CTD PMID:15108192; ISO PMID:15108192; ISO PMID:15737702
- Frem1: ISO from ClinVar PMID:21507892
- Frmpd4: ISO from ClinVar PMID:25741868
- Frrs1l: ISO from ClinVar PMID:23056405
- Ftsj1: ISO from ClinVar PMID:25741868
- Fzr1: ISO from ClinVar PMID:25741868
- G6pdx: ISO from ClinVar PMID:11499668
- Gabbr1: ISO from CTD PMID:16770606
- Gabbr2: ISO from CTD PMID:19002745
- Gabra1: ISO from ClinVar; ISO from CTD PMID:18821008
- Gabra2: ISO PMID:16080114; ISO from CTD PMID:18821008
- Gabra3: ISO from CTD PMID:18821008
- Gabra4: ISO from CTD PMID:16080114; ISO PMID:16770606; ISO PMID:20066485
- Gabra5: ISO from CTD PMID:17353214; ISO PMID:20066485
- Gabrb1: ISO from CTD PMID:16080114; ISO PMID:16770606; ISO PMID:20066485
- Gabrb2: ISO PMID:16080114; ISO from ClinVar PMID:25741868
- Gabrb3: ISO from CTD PMID:11920158; ISO from ClinVar PMID:25741868
- Gabrg2: ISO from ClinVar PMID:11326275
- Gabrg3: ISO from ClinVar PMID:25741868
- Gabrr2: ISO PMID:16080114
- Gad1: ISO from CTD PMID:17918742
- Gamt: ISO from ClinVar PMID:17576681
- Gata1: ISO from ClinVar PMID:20301538
- Gatad2b: ISO from ClinVar PMID:11756549
- Gatd3a: ISO from ClinVar PMID:21681106
- Gcg: ISO from ClinVar PMID:18414213
- Gdi1 (GDP dissociation inhibitor 1): ISO from ClinVar PMID:25741868
- Ggcx: ISO from ClinVar PMID:18800149
- Ghr: ISO from CTD PMID:17547689
- Gigyf1: ISO from ClinVar PMID:25741868
- Gja1: ISO from CTD PMID:18435417
- Gjb2: ISO from ClinVar PMID:10204859
- Glo1: ISO from CTD PMID:15386471 | resistance, ISO PMID:17346350
- Gm22863: ISO from ClinVar PMID:21681106
- Gmppb: ISO from ClinVar PMID:23768512
- Gna11: ISO from ClinVar PMID:25741868
- Gnao1 (guanine nucleotide binding protein, alpha O): ISO from ClinVar PMID:25741868
- Gnas: ISO from ClinVar PMID:25741868
- Gnb1: ISO from ClinVar PMID:25741868
- Gnb2: ISO from ClinVar PMID:25741868
- Gpc4: ISO from ClinVar PMID:25741868
- Gpr155: ISO from CTD PMID:17519220
- Gpx1: ISO from CTD PMID:19195803
- Grcc10: ISO from ClinVar PMID:21937992
- Gria1 (glutamate receptor, ionotropic, AMPA1 (alpha 1)): ISO from CTD PMID:11706102; ISO from ClinVar PMID:25741868
- Gria4: ISO from ClinVar PMID:25741868
- Grik2 (glutamate receptor, ionotropic, kainate 2 (beta 2)): ISO from CTD PMID:11920157; ISO from ClinVar PMID:25741868
- Grin1: ISO from ClinVar PMID:25741868
- Grin2a: ISO from ClinVar; ISO from CTD PMID:15830322
- Grin2b: ISO from ClinVar PMID:25741868
- Grin2d: ISO from ClinVar PMID:25741868
- Grip1: ISO from ClinVar PMID:21383172
- Grm8: ISO from ClinVar; ISO from CTD PMID:12676915 | susceptibility, ISO PMID:12676915
- Grn: ISO from ClinVar PMID:16862116; ISO PMID:21892962
- Gstm1: IMP PMID:20178820; ISO from CTD PMID:16472391; ISO PMID:16472391
- Gstp1: ISO from CTD PMID:17404132
- Gzmb: ISO from CTD PMID:18762240
- H1f4: ISO from ClinVar PMID:23945933
- H2-Eb1: ISO PMID:21716163; ISO from CTD PMID:8765331
- H2-Q1: ISO from CTD PMID:16720216
- H3f3b: ISO from ClinVar PMID:28492532
- Hbb-b1 (hemoglobin, beta adult major chain): ISO from ClinVar PMID:11830454
- Hcfc1: ISO from ClinVar PMID:25740848
- Hdlbp: ISO from CTD PMID:19365831
- Hecw2: ISO from ClinVar PMID:23545411
- Herc1: ISO from ClinVar PMID:28492532
- Herc2: ISO from ClinVar PMID:18442486
- Hesx1 (homeobox gene expressed in ES cells): ISO from ClinVar PMID:25741868
- Hfe: ISO from ClinVar PMID:10381492
- Hivep2: ISO from ClinVar PMID:12527760
- Hnmt: ISO from CTD PMID:33310825
- Hnrnpk: ISO from ClinVar PMID:25741868
- Hnrnpu: ISO from ClinVar PMID:25741868
- Hnrnpul2: ISO from CTD PMID:35982159
- Hoxa1 (homeobox A1): ISO from CTD PMID:11091361 | susceptibility, ISO PMID:14960295
- Hoxd11: ISO from CTD PMID:19540081
- Hprt1: ISO from ClinVar PMID:10737990
- Hras: ISO from CTD PMID:8098541; ISO PMID:8098541
- Hspd1: ISO PMID:15138176
- Htr1b: ISO from CTD PMID:19038234
- Htr1d: ISO from CTD PMID:19038234
- Htr2a: ISO from CTD PMID:17280648
- Htr3a: ISO from CTD PMID:19184136
- Htr5a: ISO from CTD PMID:17203304
- Huwe1: ISO from ClinVar PMID:25741868
- Ifih1: ISO from ClinVar PMID:18414213
- Ifng (interferon gamma): ISO from CTD PMID:16360218
- Igf1: ISO from CTD PMID:17547689
- Igf1r: ISO from ClinVar PMID:25741868
- Igf2: ISO from CTD PMID:17547689
- Igfbp3: ISO from CTD PMID:17547689
- Igsf1: ISO from ClinVar PMID:25741868
- Il10: ISO from CTD PMID:16360218
- Il13: ISO from CTD PMID:16360218
- Il15: ISO from CTD PMID:18929414
- Il1rapl1: ISO from CTD PMID:18801879; ISO from ClinVar PMID:25741868
- Il1rn: ISO from CTD PMID:11803234
- Il2: ISO from CTD PMID:16360218
- Il4: ISO from CTD PMID:16360218
- Il5: ISO from CTD PMID:16360218
- Il6: ISO from CTD PMID:8964908 | treatment, ISO PMID:26418275
- Immp2l (IMP2 inner mitochondrial membrane peptidase-like (S. cerevisiae)): ISO from CTD PMID:19401682
- Ino80: ISO from ClinVar PMID:25741868
- Inpp1: ISO from CTD PMID:14627686
- Iqsec2: ISO from ClinVar PMID:25741868
- Itga4: ISO from CTD PMID:18348195
- Itgb3: ISO from CTD PMID:16721604
- Itpr1: ISO from ClinVar PMID:25741868
- Itpr3: ISO from CTD PMID:33166615
- Itsn1: ISO from ClinVar PMID:25741868; ISO from CTD PMID:35982159
- Jag1: ISO from ClinVar PMID:16575836
- Jakmip1: ISO from CTD PMID:17519220
- Jarid2: ISO from ClinVar; ISO PMID:22681640
- Jmjd1c: ISO from CTD PMID:17290275; ISO from ClinVar PMID:28492532
- Kansl1: ISO from ClinVar PMID:20301783
- Kat6a: ISO from ClinVar PMID:17374998
- Kat6b: ISO from ClinVar PMID:25741868
- Katnal2: ISO from ClinVar PMID:25741868
- Kcna1: ISO from ClinVar PMID:23349320
- Kcnb1: ISO from ClinVar PMID:25164438
- Kcnh1: ISO from ClinVar PMID:25741868
- Kcnj1: ISO from ClinVar PMID:10611379
- Kcnj10: ISO from ClinVar PMID:19289823
- Kcnk9 (potassium channel, subfamily K, member 9): ISO from ClinVar PMID:25741868
- Kcnma1 (potassium large conductance calcium-activated channel, subfamily M, alpha member 1): ISO from CTD PMID:16946189; ISO from ClinVar PMID:25741868
- Kcnq1: ISO from ClinVar PMID:15466642
- Kcnq2: ISO from ClinVar PMID:25533962; ISO from ClinVar PMID:25741868
- Kcnq3: ISO from ClinVar PMID:16883520; ISO PMID:23596459
- Kcnq5 (potassium voltage-gated channel, subfamily Q, member 5): ISO from ClinVar PMID:25741868
- Kcnt1: ISO from ClinVar PMID:25741868
- Kctd13: ISO from ClinVar PMID:21681106
- Kctd3 (potassium channel tetramerisation domain containing 3): ISO from ClinVar PMID:25741868
- Kdm1a: ISO from ClinVar PMID:25741868
- Kdm3b: ISO from ClinVar PMID:25741868
- Kdm4c: ISO PMID:20410850
- Kdm5a (lysine demethylase 5A): ISO from ClinVar PMID:25741868
- Kdm5b: ISO from ClinVar PMID:25741868
- Kdm5c: ISO from ClinVar PMID:15586325; ISO from CTD PMID:18203167; ISO from ClinVar PMID:25741868
- Kdm6a: ISO from ClinVar PMID:25741868
- Kif11: ISO from ClinVar PMID:25741868
- Kif14: ISO from ClinVar PMID:25741868
- Kif1a: ISO from ClinVar PMID:28492532; ISO from CTD PMID:30559488
- Kif22: ISO from ClinVar PMID:21681106
- Kif4: ISO from ClinVar PMID:24812067
- Kif7: ISO from ClinVar PMID:21552264
- Klhl15 (kelch-like 15): ISO from ClinVar PMID:21681106
- Kmt2a: ISO from ClinVar PMID:25741868
- Kmt2b: ISO from ClinVar PMID:25741868
- Kmt2c (lysine (K)-specific methyltransferase 2C): ISO from ClinVar PMID:22726846
- Kmt2d: ISO from ClinVar PMID:20711175
- Kmt2e: ISO PMID:25284784; ISO from ClinVar PMID:25741868
- Kmt5b: ISO from ClinVar PMID:25363768
- Kptn (kaptin): ISO from ClinVar PMID:24239382
- Kras: ISO from ClinVar PMID:25741868
- Krtap10-34: ISO from ClinVar PMID:21681106
- L1cam: IMP PMID:26079769
- Lama1: ISO from ClinVar PMID:25105227
- Lama2: ISO from ClinVar PMID:18700894
- Lamb1: ISO from ClinVar; ISO from CTD PMID:15523497; ISO PMID:15523497
- Lasp1 (LIM and SH3 protein 1): ISO from CTD PMID:17376794
- Leo1: ISO from ClinVar PMID:25741868
- Lep: ISO from CTD PMID:17347881
- Lias: ISO from ClinVar PMID:25741868
- Lins1: ISO from ClinVar PMID:25741868
- Lrba: ISO from ClinVar PMID:25741868
- Lrfn1: ISO from ClinVar PMID:25741868
- Lrp2: ISO from ClinVar PMID:25741868
- Lrrc40: ISO from ClinVar PMID:25741868
- Lrrc56: ISO from ClinVar PMID:28492532
- Lrsam1: ISO from ClinVar PMID:25741868
- Lztr1: ISO from CTD PMID:25961944
- Lzts1: ISO from ClinVar PMID:28492532
- Macrod2: ISO from CTD PMID:20663923; ISO from ClinVar PMID:21681106
- Magel2: ISO from ClinVar PMID:21681106; ISO from CTD PMID:24076603; ISO from ClinVar PMID:25473036
- Maoa: ISO from CTD PMID:12919132
- Maob (monoamine oxidase B): ISO from CTD PMID:19221690
- Map2k2: ISO from ClinVar PMID:24033266
- Map3k12: ISO from ClinVar PMID:25741868
- Mapk3: ISO from CTD PMID:30559488
- Mapk8ip3: ISO from ClinVar PMID:25741868
- Mark1: ISO from CTD PMID:18492799
- Mark2: ISO from CTD PMID:35982159
- Mast1: ISO from ClinVar PMID:25741868
- Mast3: ISO from ClinVar PMID:25741868
- Mbd1 (methyl-CpG binding domain protein 1): IMP PMID:18385101
- Mbd3: ISO from CTD PMID:19921286
- Mbd4: ISO from CTD PMID:19921286
- Mbd5: ISO from ClinVar PMID:21681106
- Mcc: ISO from CTD PMID:8071957
- Mecp2: ISO from OMIM; ISO from ClinVar PMID:10508514; ISO from CTD PMID:15211631; 1 more
- Mecr: ISO from ClinVar PMID:17576681
- Med12: ISO from ClinVar PMID:17369503
- Med13: ISO from ClinVar PMID:25741868
- Med13l: ISO from ClinVar PMID:25741868
- Mef2c: ISO from CTD PMID:19131610
- Met: ISO from CTD PMID:17053076; ISO PMID:17053076

Identifier: DOID:12849
Synonyms: autism; AUTISM WITH OR WITHOUT SEIZURES; autistic behavior; AUTISTIC DISORDER OF CHILDHOOD ONSET; autistic disorders; childhood autism
Parent terms: is a autism spectrum disorder
Child terms with annotated genes: adenylosuccinase lyase deficiency (1); Timothy syndrome (1); macrocephaly-autism syndrome (2); chromosome 16p11.2 deletion syndrome, 593-kb (1); branched-chain keto acid dehydrogenase kinase deficiency (1); intellectual disability-severe speech delay-mild dysmorphism syndrome (1); Intellectual Developmental Disorder with Autism and Macrocephaly (2); Neurodevelopmental Disorder with or without Autistic Features and/or Structural Brain Abnormalities (1); Intellectual Developmental Disorder with Autism and Dysmorphic Facies (1); Intellectual Developmental Disorder with Autism and Speech Delay (1); NEURODEVELOPMENTAL DISORDER WITH HYPOTONIA AND AUTISTIC FEATURES WITH OR WITHOUT HYPERKINETIC MOVEMENTS (1); NEURODEVELOPMENTAL DISORDER WITH LANGUAGE IMPAIRMENT, AUTISM, AND ATTENTION DEFICIT-HYPERACTIVITY DISORDER (1); Intellectual Developmental Disorder with Speech Delay, Autism, and Dysmorphic Facies (1)
